# MP_ABNORMAL_WOLFFIAN_DUCT_MORPHOLOGY

Organism: Mus musculus
Source: MSigDB 2026.2.Mm, Mammalian Phenotype Ontology

any structural anomaly of the transient embryonic drainage tubes of the embryonic kidney (mesonephric tubules) that empty into the cloaca and later develop into the ductus deferens in the male

Members (42):
- 4933434E20Rik
- Adamts3 (ADAM metallopeptidase with thrombospondin type 1 motif 3)
- Aldh1a2 (aldehyde dehydrogenase family 1, subfamily A2)
- Amer1 (APC membrane recruitment 1)
- Anks6 (ankyrin repeat and sterile alpha motif domain containing 6)
- Ar (androgen receptor)
- B9d2 (B9 protein domain 2)
- Bmp4 (bone morphogenetic protein 4)
- Chtop (chromatin target of PRMT1)
- Cir1
- Dbn1 (drebrin 1)
- Dlg1 (discs large MAGUK scaffold protein 1)
- Emx2 (empty spiracles homeobox 2)
- Fgf10 (fibroblast growth factor 10)
- Flvcr2 (feline leukemia virus subgroup C cellular receptor 2)
- Foxc1 (forkhead box C1)
- Fut8 (fucosyltransferase 8)
- Gata3 (GATA binding protein 3)
- Gfra1 (glial cell line derived neurotrophic factor family receptor alpha 1)
- Greb1l (growth regulation by estrogen in breast cancer-like)
- H13 (histocompatibility 13)
- Inhba (inhibin beta-A)
- Lamc1 (laminin, gamma 1)
- Lhfpl2 (lipoma HMGIC fusion partner-like 2)
- Lzts2 (leucine zipper, putative tumor suppressor 2)
- Morc2a (microrchidia 2A)
- Mybphl (myosin binding protein H-like)
- Mycn (Mycn proto-oncogene, bHLH transcription factor)
- Myo9a (myosin IXa)
- Osr1 (odd-skipped related transcription factor 1)
- Pax2 (paired box 2)
- Pdzk1 (PDZ domain containing 1)
- Polb (polymerase (DNA directed), beta)
- Psph (phosphoserine phosphatase)
- Rala (Ras like proto-oncogene A)
- Sh3pxd2a (SH3 and PX domains 2A)
- Slc25a20 (solute carrier family 25 (mitochondrial carnitine/acylcarnitine translocase), member 20)
- Ssr2 (signal sequence receptor, beta)
- Tcf7l2 (transcription factor 7 like 2, T cell specific, HMG box)
- Traf6 (TNF receptor-associated factor 6)
- Trim45 (tripartite motif-containing 45)
- Wnt9b (WNT family member 9B)

Exact source: MP:0003827
